Transcription factor: BRPF3 (bromodomain and PHD finger containing 3) (part 2 of 3)
Species: Homo sapiens
Database: TFLink, small- and large-scale evidence

Targets, continued:
GSDMD GSE1 GSK3A GSK3B GSKIP GSPT1 GSR GSS GSTA4 GSTCD GSTM1 GSTO1 GSTO2 GSTP1 GSTZ1 GTF2B GTF2E1 GTF2E2 GTF2F1 GTF2F2 GTF2H1 GTF2H2C GTF2H3 GTF2H4 GTF2H5
GTF2I GTF2IRD1 GTF2IRD2B GTF3A GTF3C1 GTF3C2 GTF3C3 GTF3C5 GTF3C6 GTPBP1 GTPBP10 GTPBP2 GTPBP3 GTPBP4 GTPBP6 GTPBP8 GTSE1 GUCD1 GULP1 GUSB GVQW3 GXYLT1 GXYLT2 GYG1 GYS1
GZF1 H1-0 H1-10 H1-2 H1-3 H2AC11 H2AC12 H2AC18 H2AC20 H2AC21 H2AC4 H2AC7 H2AX H2AZ2 H2BC11 H2BC12 H2BC13 H2BC15 H2BC17 H2BC18 H2BC21 H2BC26 H2BC4 H3-3A H3C1
H4C1 HACD1 HACD2 HACE1 HACL1 HACL2 HADHA HADHB HAGH HAGHL HAPSTR1 HARBI1 HARS1 HARS2 HAS3 HASPIN HAT1 HAUS2 HAUS4 HAUS8 HAX1 HBP1 HBS1L HCCS HCFC2
HCN3 HDAC1 HDAC10 HDAC11 HDAC2 HDAC3 HDAC4 HDAC5 HDAC6 HDAC7 HDAC8 HDAC9 HDDC3 HDGF HDHD2 HDHD3 HDHD5 HDIP1 HDLBP HEATR1 HEATR3 HEATR4 HEATR5A HEATR5B HEATR6
HEBP1 HEBP2 HECTD1 HECTD2 HECTD3 HECTD4 HEG1 HELB HELLS HELQ HEMK1 HEMK2 HERC3 HERC4 HERC6 HERPUD1 HERPUD2 HES4 HES6 HESX1 HEXA HEXB HEXD HEXIM1 HEXIM2
HEY1 HGF HGH1 HGS HGSNAT HHAT HHATL HIBCH HIC1 HIF1A HIF1AN HIGD1A HIGD2A HIGD2B HIKESHI HILPDA HINT2 HIP1 HIPK1 HIPK2 HIPK3 HIRA HIRIP3 HIVEP1 HJURP
HJV HK1 HK2 HLA-A HLA-B HLA-F HLCS HLF HM13 HMBOX1 HMG20A HMG20B HMGA1 HMGA2 HMGB1 HMGB2 HMGB3 HMGCL HMGCR HMGCS1 HMGN1 HMGN2 HMMR HMOX2 HMSD
HMX3 HNF4G HNRNPA0 HNRNPA1 HNRNPA2B1 HNRNPA3 HNRNPAB HNRNPC HNRNPD HNRNPDL HNRNPF HNRNPH1 HNRNPH3 HNRNPK HNRNPL HNRNPLL HNRNPM HNRNPU HNRNPUL1 HOMER1 HOMER2 HOMER3 HOMEZ HOOK2 HOOK3
HOXA1 HOXA10 HOXA13 HOXA4 HOXA5 HOXA6 HOXA7 HOXA9 HOXB2 HOXB3 HOXB6 HOXB7 HOXB8 HOXB9 HOXC10 HOXC6 HOXC9 HOXD3 HOXD9 HP1BP3 HPCAL1 HPRT1 HPS3 HPS4 HPSE
HRAS HRH1 HRK HS1BP3 HS2ST1 HS6ST1 HSBP1 HSBP1L1 HSCB HSD11B1L HSD11B2 HSD17B11 HSD17B12 HSD17B14 HSD17B4 HSD17B6 HSD17B8 HSD3B7 HSDL1 HSDL2 HSF1 HSF2BP HSF4 HSP90AA1 HSP90AB1
HSP90B1 HSPA12A HSPA13 HSPA14 HSPA1A HSPA1B HSPA4 HSPA4L HSPA5 HSPA6 HSPA8 HSPA9 HSPB1 HSPB6 HSPB9 HSPBAP1 HSPBP1 HSPD1 HSPE1 HSPE1-MOB4 HSPG2 HTATIP2 HTD2 HTR5A HTRA2
HUNK HUS1 HYAL2 HYAL3 HYCC2 HYI HYOU1 IAH1 IARS1 IBA57 IBTK ICA1L ICAM1 ICAM3 ICAM5 ICE1 ICMT ID1 ID2 ID3 IDH1 IDH2 IDH3A IDH3B IDH3G
IDI1 IDNK IDS IDUA IER2 IFFO1 IFFO2 IFI16 IFI27L1 IFI27L2 IFI30 IFI35 IFIH1 IFIT2 IFIT3 IFIT5 IFITM2 IFITM3 IFNAR1 IFNAR2 IFNLR1 IFRD1 IFRD2 IFT122 IFT140
IFT20 IFT25 IFT27 IFT38 IFT46 IFT52 IFT54 IFT56 IFT57 IFT74 IFT80 IFT88 IFTAP IGDCC4 IGF1R IGF2BP2 IGF2BP3 IGF2R IGFBP6 IGFL4 IGFLR1 IGSF9B IK IKBIP IKBKB
IKBKE IKBKG IKZF2 IKZF3 IKZF4 IKZF5 IL10RA IL11 IL12A IL15RA IL17D IL17RB IL17RC IL18R1 IL1R1 IL20RA IL23A IL32 IL4I1 IL4R IL5 IL5RA IL6R IL6ST IL7
ILDR2 ILF2 ILF3 ILK ILKAP IMMP1L IMMP2L IMMT IMP3 IMP4 IMPA1 IMPA2 IMPDH1 IMPDH2 INAFM1 INAFM2 INAVA INCA1 INCENP ING1 ING2 ING3 ING5 INIP INKA1
INKA2 INO80 INO80B INO80B-WBP1 INO80C INO80D INO80E INPP1 INPP4A INPP5A INPP5B INPP5F INPP5K INPPL1 INSIG1 INSIG2 INSR INTS1 INTS10 INTS11 INTS12 INTS13 INTS14 INTS2 INTS3
INTS4 INTS5 INTS6 INTS6L INTS7 INTS9 INVS IP6K1 IP6K2 IPO11 IPO13 IPO4 IPO5 IPO7 IPO8 IPO9 IPPK IQANK1 IQCB1 IQCE IQCH IQCK IQGAP1 IQGAP3 IQSEC1
IRAK1 IRAK1BP1 IREB2 IRF1 IRF2 IRF2BP1 IRF2BP2 IRF3 IRF5 IRF7 IRGQ IRS1 IRS2 IRX5 ISCA2 ISCU ISG15 ISG20 ISG20L2 ISL1 ISOC1 ISOC2 IST1 ISY1 ITCH
ITFG1 ITGA2 ITGA3 ITGA5 ITGA7 ITGAV ITGB1 ITGB1BP1 ITGB3BP ITGB5 ITK ITM2B ITM2C ITPA ITPK1 ITPKA ITPKB ITPKC ITPR2 ITPR3 ITPRID2 ITPRIP ITPRIPL2 ITSN2 IWS1
IZUMO4 JADE1 JADE2 JADE3 JAGN1 JAK3 JARID2 JKAMP JMJD1C JMJD4 JMJD6 JMJD7 JMJD8 JOSD1 JOSD2 JPH1 JPT1 JPT2 JRK JRKL JSRP1 JTB KANK1 KANK2 KANSL1
KANSL1L KANSL2 KANSL3 KARS1 KAT14 KAT2B KAT5 KAT6A KAT6B KAT7 KAT8 KATNAL1 KATNAL2 KATNB1 KATNBL1 KATNIP KBTBD11 KBTBD2 KBTBD3 KBTBD4 KBTBD6 KBTBD8 KCMF1 KCNAB2 KCNC4
KCND3 KCNH2 KCNH3 KCNIP2 KCNIP3 KCNK5 KCNK6 KCNN4 KCNQ1 KCNQ4 KCTD1 KCTD10 KCTD11 KCTD13 KCTD14 KCTD15 KCTD16 KCTD17 KCTD2 KCTD20 KCTD3 KCTD5 KCTD6 KCTD7 KCTD9
KDELR1 KDELR2 KDELR3 KDM1A KDM1B KDM2A KDM2B KDM3A KDM4A KDM4B KDM4C KDM5A KDM5B KDM5C KDM6A KDM6B KDM7A KDM8 KDSR KEAP1 KHDC4 KHK KHNYN KIAA0232 KIAA0319
KIAA0319L KIAA0513 KIAA0586 KIAA0753 KIAA0825 KIAA1143 KIAA1328 KIAA1549 KIAA1586 KIAA1671 KIAA1958 KICS2 KIDINS220 KIF11 KIF12 KIF13A KIF13B KIF14 KIF16B KIF18A KIF18B KIF1B KIF1C KIF20A KIF20B
KIF21A KIF21B KIF22 KIF23 KIF26A KIF26B KIF2A KIF2C KIF3A KIF4A KIF5B KIF9 KIFBP KIFC2 KIN KIZ KLC1 KLC2 KLC4 KLF10 KLF11 KLF13 KLF16 KLF3 KLF4
KLF6 KLHDC1 KLHDC10 KLHDC2 KLHDC3 KLHDC4 KLHL10 KLHL12 KLHL17 KLHL2 KLHL21 KLHL22 KLHL24 KLHL26 KLHL27 KLHL28 KLHL29 KLHL35 KLHL36 KLHL42 KLHL5 KLHL7 KLHL9 KLLN KLRG1
KMT2A KMT2B KMT2C KMT2D KMT2E KMT5A KNDC1 KNOP1 KNSTRN KNTC1 KPNA1 KPNA2 KPNA4 KPNA5 KPNB1 KPTN KRABD2 KRABD4 KRABD5 KRAS KREMEN1 KREMEN2 KRIT1 KRT10 KRT10-AS1
KRT18 KRTAP4-16 KRTAP4-9 KRTCAP2 KSR1 KTN1 KXD1 KYAT1 KYAT3 L2HGDH L3HYPDH L3MBTL3 LACC1 LACTB LACTB2 LAMA5 LAMB1 LAMB2 LAMB3 LAMC1 LAMP1 LAMP3 LAMTOR1 LAMTOR2 LAMTOR3
LAMTOR4 LAMTOR5 LANCL1 LANCL2 LARP1 LARP4B LARP7 LARS1 LARS2 LATS1 LBR LBX2 LCA5 LCA5L LCLAT1 LCMT1 LCOR LCORL LDAF1 LDAH LDB1 LDHA LDHB LDLR LDLRAD3
LDLRAD4 LDLRAP1 LEF1 LEKR1 LEMD1 LEMD2 LENG1 LENG8 LEO1 LEPROTL1 LETM1 LETM2 LETMD1 LFNG LGALS1 LGALS8 LGALSL LGI2 LGMN LGR4 LHFPL2 LHFPL4 LHPP LHX4 LIAS
LIAT1 LIF LIG3 LIG4 LIMA1 LIMCH1 LIMD1 LIMD2 LIMK2 LIN37 LIN52 LIN7C LIN9 LINS1 LIPE LIPT1 LIPT2 LITAF LLGL2 LMAN2 LMBR1 LMBR1L LMBRD1 LMBRD2 LMF2
LMLN LMNA LMNB2 LMNTD2 LMO2 LMO4 LMO7 LMTK2 LMTK3 LNP1 LNPEP LOC100505841 LOC102724159 LONP1 LONRF1 LONRF3 LOXL1 LOXL3 LPCAT2 LPCAT3 LPCAT4 LPGAT1 LPIN2 LPIN3 LPO
LPP LRATD2 LRBA LRCH1 LRCH4 LRFN3 LRIG1 LRIG2 LRIG3 LRP1 LRP2BP LRP3 LRP4 LRP5 LRP5L LRP6 LRPAP1 LRPPRC LRR1 LRRC1 LRRC14 LRRC20 LRRC23 LRRC27 LRRC28
LRRC40 LRRC41 LRRC42 LRRC45 LRRC46 LRRC49 LRRC56 LRRC57 LRRC75A LRRC75B LRRC8A LRRC8B LRRC8C LRRC8D LRRC8E LRRCC1 LRRFIP1 LRRFIP2 LRRIQ3 LRSAM1 LRTOMT LRWD1 LSG1 LSM1 LSM10
LSM14A LSM14B LSM2 LSM3 LSM4 LSM5 LSM6 LSM7 LSM8 LSR LSS LTA4H LTAP1 LTB4R2 LTBP1 LTBP3 LTBP4 LTBR LTO1 LTV1 LUC7L LUC7L2 LUC7L3 LURAP1L LUZP1
LY6G5C LY6K LYAR LYPD5 LYPD6 LYPLA1 LYPLA2 LYPLAL1 LYRM1 LYRM2 LYRM4 LYRM7 LYRM9 LYSET LYSMD2 LYST LZIC LZTFL1 LZTR1 LZTS2 LZTS3 M6PR MACF1 MACO1 MACROD1
MACROH2A1 MAD2L1BP MADCAM1 MADD MAEA MAEL MAF1 MAFA MAFF MAFG MAFK MAGI1 MAGI3 MAGIX MAGOH MAGOHB MAIP1 MAK16 MALT1 MAML1 MAML2 MAML3 MAN1A2 MAN1B1 MAN2A2
MAN2B1 MAN2C1 MANBA MANEA MANEAL MANF MANSC1 MAP1LC3B MAP1S MAP2K2 MAP2K3 MAP2K5 MAP2K7 MAP3K1 MAP3K10 MAP3K11 MAP3K12 MAP3K13 MAP3K2 MAP3K3 MAP3K4 MAP3K5 MAP3K6 MAP3K7 MAP3K8
MAP3K9 MAP4 MAP4K1 MAP4K2 MAP4K3 MAP4K4 MAP4K5 MAP6D1 MAP7D1 MAPK1 MAPK11 MAPK12 MAPK13 MAPK14 MAPK3 MAPK6 MAPK7 MAPK8 MAPK8IP1 MAPK8IP2 MAPK8IP3 MAPK9 MAPKAP1 MAPKAPK3 MAPKAPK5
MAPKBP1 MAPRE2 MAPRE3 MARCHF10 MARCHF2 MARCHF3 MARCHF5 MARCHF6 MARCHF7 MARCHF8 MARCHF9 MARF1 MARK2 MARK3 MARK4 MARS1 MARVELD1 MARVELD2 MAST1 MAST2 MAST3 MAT2A MAT2B MATCAP1 MATCAP2
MATN1 MATR3 MAU2 MAVS MAX MAZ MBD1 MBD3 MBD3L1 MBD4 MBD5 MBD6 MBIP MBLAC2 MBNL1 MBOAT2 MBOAT7 MBP MBTD1 MBTPS1 MCAT MCCC1 MCCC2 MCEE MCF2L
MCF2L2 MCFD2 MCIDAS MCL1 MCM10 MCM2 MCM3 MCM3AP MCM4 MCM5 MCM7 MCM8 MCM9 MCMBP MCOLN1 MCOLN2 MCPH1 MCRIP1 MCRIP2 MCTP1 MCTP2 MCTS1 MCU MDC1 MDH1
MDH1B MDH2 MDK MDM2 MDM4 MDP1 ME2 ME3 MEA1 MEAF6 MEAK7 MECOM MECP2 MECR MED1 MED11 MED13 MED13L MED14 MED15 MED16 MED17 MED18 MED19 MED20
MED22 MED23 MED25 MED26 MED27 MED28 MED29 MED30 MED4 MED6 MED7 MED8 MED9 MEF2A MEF2B MEF2D MEGF8 MEGF9 MEIG1 MEIS2 MEIS3 MELK MELTF MEMO1 MEN1
MEPCE MERTK MESD MESP1 MEST MET METAP1D METAP2 METRN METTL1 METTL13 METTL15 METTL16 METTL17 METTL18 METTL21A METTL23 METTL25 METTL25B METTL26 METTL2B METTL3 METTL4 METTL5 METTL6
METTL8 MEX3A MEX3C MEX3D MFAP3 MFAP3L MFF MFGE8 MFHAS1 MFN1 MFN2 MFSD1 MFSD11 MFSD12 MFSD2A MFSD6 MFSD8 MGAT1 MGAT2 MGAT4A MGAT4B MGLL MGME1 MGMT MGST1
MGST2 MGST3 MIA2 MIA3 MIB2 MICAL1 MICAL3 MICALL2 MICB MICOS13 MICU2 MID1IP1 MIDEAS MIDN MIEF1 MIEF2 MIER1 MIER3 MIF MIF4GD MIGA1 MIGA2 MIMS1 MIMS2 MINDY1
MINDY2 MINDY4 MINPP1 MIOS MIP MIPOL1 MIS12 MIS18BP1 MISFA MISO1 MITD1 MIX23 MKLN1 MKNK1 MKNK2 MKRN1 MKS1 MLEC MLF2 MLLT1 MLLT10 MLLT3 MLLT6 MLST8 MLX
MLXIP MMAA MMAB MMACHC MMD MMP11 MMP12 MMP14 MMP25 MMS19 MMS22L MMUT MNAT1 MND1 MNMIP1 MNT MNX1 MOAP1 MOB1A MOB3C MOB4 MOCOS MOCS2 MOCS3 MOGS
MOK MON1A MON1B MON2 MORC2 MORC3 MORF4L2 MORN1 MORN2 MORN4 MORN5 MOSPD1 MOSPD2 MOSPD3 MOV10 MPC1 MPC2 MPHOSPH10 MPHOSPH6 MPHOSPH9 MPI MPND MPP2 MPP3 MPPE1
MPST MPV17 MPZL1 MR1 MRAS MRE11 MRFAP1 MRGBP MRI1 MRM1 MRM2 MRM3 MRNIP MROH1 MROH6 MROH8 MRPL1 MRPL10 MRPL11 MRPL12 MRPL13 MRPL14 MRPL15 MRPL16 MRPL17
MRPL18 MRPL19 MRPL2 MRPL20 MRPL21 MRPL22 MRPL24 MRPL27 MRPL28 MRPL3 MRPL30 MRPL32 MRPL33 MRPL34 MRPL35 MRPL36 MRPL37 MRPL38 MRPL4 MRPL40 MRPL43 MRPL46 MRPL47 MRPL48 MRPL49
MRPL50 MRPL51 MRPL52 MRPL55 MRPL57 MRPL9 MRPS11 MRPS12 MRPS14 MRPS15 MRPS16 MRPS18B MRPS18C MRPS2 MRPS22 MRPS23 MRPS24 MRPS27 MRPS28 MRPS30 MRPS31 MRPS33 MRPS34 MRPS5 MRPS7
MRS2 MRTFA MRTO4 MSANTD2 MSANTD3 MSANTD4 MSH2 MSH3 MSH6 MSI1 MSI2 MSL1 MSL2 MSL3 MSMO1 MSMP MSRA MSRB1 MST1 MST1R MSTO1 MT-CO1 MT1E MT1M MT1X
MT2A MTA1 MTA2 MTA3 MTAP MTBP MTCH1 MTCL2 MTCP1 MTDH MTERF3 MTERF4 MTF1 MTF2 MTFP1 MTFR1 MTFR1L MTFR2 MTG2 MTHFD1 MTHFD2 MTHFD2L MTHFR MTHFS MTHFSD
MTIF2 MTIF3 MTMR1 MTMR10 MTMR11 MTMR12 MTMR14 MTMR2 MTMR4 MTMR9 MTNAP1 MTO1 MTOR MTPAP MTPN MTR MTRES1 MTREX MTRFR MTRR MTSS1 MTTP MTUS1 MTX1 MTX2
MUC1 MUC12 MUS81 MUTYH MVB12A MVB12B MVD MVK MVP MX1 MXD1 MXD3 MXD4 MXI1 MXRA7 MYADM MYB MYBBP1A MYBL1 MYBL2 MYBPC2 MYCBP MYCBP2 MYD88 MYDGF
MYEOV MYG1 MYH9 MYL11 MYL12A MYL12B MYL5 MYL6 MYL6B MYL9 MYNN MYO10 MYO18A MYO18B MYO19 MYO1B MYO1C MYO1E MYO5A MYO5C MYO6 MYO9A MYO9B MYOF MYOM1
MYORG MYRF MYRIP MZF1 MZT1 MZT2A MZT2B N4BP2 N4BP2L2 NAA10 NAA15 NAA16 NAA20 NAA25 NAA30 NAA35 NAA38 NAA50 NAA60 NAA80 NAAA NABP1 NABP2 NACA NACC1
NACC2 NADK NADK2 NADSYN1 NAE1 NAF1 NAGA NAGK NAGLU NAGPA NAIF1 NAMPT NANOS1 NANOS3 NANP NANS NAP1L1 NAP1L4 NAPA NAPEPLD NAPG NAPRT NARF NARS1 NARS2
NAT1 NAT10 NAT9 NAV2 NAXD NAXE NBAS NBEAL1 NBEAL2 NBL1 NBN NBPF1 NBPF11 NBPF12 NBPF14 NBPF19 NBPF26 NBPF3 NBPF9 NCAPD2 NCAPD3 NCAPG NCAPG2 NCAPH NCAPH2
NCBP1 NCBP2 NCBP2AS2 NCBP2L NCBP3 NCDN NCEH1 NCK1 NCK2 NCKAP5L NCKIPSD NCOA2 NCOA3 NCOA4 NCOA6 NCOA7 NCR3LG1 NCSTN NDC80 NDE1 NDEL1 NDFIP2 NDNF NDOR1 NDRG1
NDRG2 NDRG3 NDST1 NDST2 NDUFA10 NDUFA11 NDUFA12 NDUFA13 NDUFA2 NDUFA3 NDUFA5 NDUFA6 NDUFA7 NDUFA9 NDUFAF1 NDUFAF2 NDUFAF3 NDUFAF4 NDUFAF5 NDUFAF6 NDUFAF7 NDUFAF8 NDUFB1 NDUFB10 NDUFB2
NDUFB3 NDUFB4 NDUFB5 NDUFB8 NDUFC1 NDUFC2 NDUFC2-KCTD14 NDUFS1 NDUFS2 NDUFS3 NDUFS4 NDUFS5 NDUFS7 NDUFS8 NDUFV1 NDUFV2 NDUFV3 NECAB3 NECAP1 NECTIN1 NECTIN2 NECTIN3 NEDD1 NEDD4 NEDD4L
NEDD8 NEDD8-MDP1 NEDD9 NEIL1 NEIL3 NEK10 NEK11 NEK2 NEK4 NEK6 NEK8 NEK9 NELFA NELFB NELFCD NELFE NEMF NENF NEO1 NETO2 NEU1 NEURL1B NEURL2 NEURL4 NF2
NFAT5 NFATC1 NFATC3 NFATC4 NFE2L1 NFE2L2 NFIA NFIB NFIC NFIL3 NFIX NFKB1 NFKB2 NFKBIA NFKBIB NFKBID NFKBIE NFKBIL1 NFKBIZ NFRKB NFU1 NFX1 NFYA NFYC NGDN
NGEF NGLY1 NHEJ1 NHERF1 NHLRC2 NHLRC3 NHP2 NHSL3 NIBAN2 NICN1 NICOL1 NIF3L1 NIFK NIN NINJ1 NIP7 NIPA1 NIPA2 NIPAL1 NIPAL2 NIPBL NIPSNAP1 NIPSNAP3A NISCH NIT1
NKAIN1 NKAIN4 NKAP NKAPD1 NKD2 NKIRAS1 NKIRAS2 NKRF NKTR NLGN1 NLGN2 NLK NLN NLRC5 NLRP14 NLRX1 NMD3 NME1 NME2 NME3 NME6 NME7 NME9 NMI NMNAT1
NMRAL1 NMRK1 NMT1 NOA1 NOAZFP NOB1 NOC2L NOC4L NOCT NOD1 NOL10 NOL11 NOL12 NOL3 NOL4L NOL6 NOL7 NOL8 NOM1 NONO NOP10 NOP14 NOP16 NOP2 NOP53
NOP56 NOP9 NOS1AP NOS3 NOSIP NOTCH1 NOTCH2NLA NOTUM NOXA1 NOXO1 NPAS2 NPAT NPC2 NPDC1 NPEPL1 NPHP3 NPHP4 NPL NPLOC4 NPM1 NPM2 NPM3 NPR1 NPRL2 NPRL3
NPTN NPW NQO1 NQO2 NR1D2 NR1H2 NR1H3 NR2C1 NR2C2 NR2C2AP NR2F1 NR2F2 NR2F6 NR3C2 NR4A1 NR4A2 NR4A3 NR6A1 NRARP NRBP1 NRBP2 NRDC NREP NRF1 NRIP1
NRL NRM NRP1 NRP2 NSA2 NSD2 NSD3 NSDHL NSFL1C NSL1 NSMCE1 NSMCE2 NSMCE4A NSRP1 NSUN2 NSUN3 NSUN4 NSUN5 NSUN6 NT5C NT5C3A NT5C3B NT5DC1 NT5DC2 NT5DC3
NT5E NTAN1 NTAQ1 NTHL1 NTMT1 NTN1 NTN4 NUAK1 NUBP1 NUBP2 NUBPL NUCB1 NUCB2 NUCLEOLIN NUDC NUDCD1 NUDCD2 NUDCD3 NUDT1 NUDT12 NUDT13 NUDT16 NUDT16L1 NUDT17 NUDT2
NUDT21 NUDT22 NUDT3 NUDT4 NUDT4B NUDT5 NUDT6 NUDT8 NUDT9 NUF2 NUFIP1 NUFIP2 NUMA1 NUMB NUMBL NUP107 NUP160 NUP188 NUP214 NUP35 NUP37 NUP42 NUP43 NUP50 NUP54
NUP58 NUP62 NUP85 NUP88 NUP93 NUP98 NUS1 NUSAP1 NUTF2 NUTM1 NVL NXF1 NXN NXPE3 NXT1 NYAP1 OAF OARD1 OAS3 OAT OAZ1 OAZ2 OAZ3 OBSCN-AS1 OBSL1
OCC1 OCEL1 OCIAD1 OCRL ODAD1 ODAD3 ODAD4 ODC1 ODF2 ODF2L ODR4 OGA OGDH OGFOD1 OGFOD2 OGFOD3 OGFR OGG1 OGT OIP5 OLA1 OLFM2 OLFML2B OMA1 OPA1
OPHN1 OPN3 OPRL1 OPTN ORAI1 ORAI3 ORC2 ORC3 ORC4 ORC5 ORC6 ORMDL1 ORMDL2 ORMDL3 OS9 OSBP2 OSBPL10 OSBPL11 OSBPL1A OSBPL3 OSBPL5 OSBPL8 OSBPL9 OSCAR OSCP1
OSER1 OSGEP OSGEPL1 OSGIN1 OSGIN2 OSR2 OST4 OSTC OSTF1 OSTM1 OTUB1 OTUB2 OTUD1 OTUD4 OTUD5 OTUD6B OTUD7B OTX1 OVCA2 OXA1L OXCT1 OXLD1 OXNAD1 OXR1 OXSM
P2RX5 P3H1 P3H3 P3H4 P4HA2 P4HB P4HTM PA2G4 PAAF1 PABIR1 PABPC1 PABPC1L PABPC4 PABPN1 PACRGL PACS1 PACS2 PACSIN2 PACSIN3 PAF1 PAFAH1B1 PAFAH2 PAICS PAIP1 PAK1
PAK1IP1 PAK4 PAK6 PALB2 PALD1 PALM PALM3 PALS1 PAM PAM16 PAN2 PAN3 PANK1 PANK2 PANK4 PANX1 PAOX PAPOLA PAPSS1 PAPSS2 PAQR3 PAQR4 PAQR8 PARD3 PARD3B
PARD6A PARD6B PARG PARK7 PARL PARN PARP1 PARP10 PARP12 PARP2 PARP3 PARP4 PARP6 PARP8 PARP9 PARPBP PARVB PASK PATL1 PATL2 PATZ1 PAWR PAX2 PAX8 PAX9
PAXBP1 PAXIP1 PAXX PBLD PBRM1 PBX2 PBX3 PBX4 PC PCBD1 PCBD2 PCBP1 PCBP2 PCBP4 PCCA PCCB PCDH1 PCDH12 PCDHB13 PCDHB2 PCDHB8 PCDHGA10 PCDHGB1 PCED1A PCF11
PCGF1 PCGF2 PCGF3 PCGF5 PCGF6 PCID2 PCIF1 PCLAF PCM1 PCMT1 PCMTD1 PCMTD2 PCNA PCNP PCNT PCNX1 PCNX2 PCNX3 PCNX4 PCOLCE PCSK4 PCSK6 PCSK7 PCYOX1L PCYT1A
PDAP1 PDCD10 PDCD11 PDCD2 PDCD2L PDCD5 PDCD6 PDCD6IP PDCL PDCL3 PDE10A PDE11A PDE3B PDE4A PDE4B PDE4C PDE5A PDE6D PDE7A PDE8A PDF PDGFA PDGFRA PDHA1 PDHX
PDIA3 PDIA4 PDIA5 PDIK1L PDK1 PDK2 PDLIM5 PDLIM7 PDP1 PDPK1 PDS5A PDSS2 PDXDC1 PDZD11 PDZD7 PDZD8 PDZRN3 PEA15 PEBP1 PEBP4 PEDS1 PEDS1-UBE2V1 PEF1 PELI2 PELI3
PELP1 PEMT PER1 PER2 PER3 PET100 PEX1 PEX11B PEX11G PEX12 PEX13 PEX14 PEX19 PEX2 PEX26 PEX3 PEX5 PEX6 PFAS PFDN1 PFDN2 PFDN5 PFDN6 PFKFB2 PFKFB3
PFKFB4 PFKL PFKM PFKP PFN1 PFN2 PFN4 PGAM1 PGAM5 PGAP2 PGAP3 PGAP4 PGAP6 PGBD1 PGBD3 PGBD4 PGD PGF PGGT1B PGK1 PGLS PGM1 PGM2 PGM3 PGP
PGRMC2 PGS1 PHACTR2 PHACTR4 PHAF1 PHB1 PHB2 PHC1 PHETA1 PHETA2 PHF1 PHF10 PHF11 PHF12 PHF13 PHF19 PHF20 PHF20L1 PHF21A PHF23 PHF3 PHF5A PHF7 PHF8 PHIP
PHKA1 PHKA2 PHKB PHKG2 PHLDA2 PHLDA3 PHLDB1 PHLDB2 PHLPP2 PHOSPHO2 PHPT1 PHRF1 PHTF1 PHTF2 PHYH PHYKPL PI4KA PIAS1 PIAS2 PIAS3 PIAS4 PIBF1 PICALM PICK1 PIDD1
PIERCE1 PIERCE2 PIF1 PIGB PIGBOS1 PIGC PIGF PIGG PIGH PIGK PIGL PIGM PIGN PIGO PIGP PIGQ PIGS PIGT PIGU PIGV PIGW PIGX PIGZ PIH1D1 PIH1D2
PIK3AP1 PIK3C2A PIK3C2B PIK3C3 PIK3CB PIK3IP1 PIK3R1 PIK3R2 PIK3R3 PIKFYVE PIM1 PINK1 PINX1 PIP4K2A PIP4P1 PIP4P2 PIP5K1B PIP5K1C PIP5KL1 PIPOX PIR PISD PITHD1 PITPNA PITPNB
PITPNC1 PITPNM1 PITPNM2 PITX1 PITX2 PIWIL4 PJA1 PJA2 PJVK PKD2 PKDCC PKIB PKIG PKM PKMYT1 PKN2 PKP2 PKP3 PKP4 PLA2G12A PLA2G15 PLA2G4B PLA2G4C PLA2G6 PLAA
PLAC8 PLAG1 PLAGL1 PLAGL2 PLAU PLAUR PLBD1 PLBD2 PLCB2 PLCD3 PLCG1 PLCG2 PLCXD1 PLD1 PLD2 PLD3 PLEC PLEK2 PLEKHA2 PLEKHA3 PLEKHA4 PLEKHA5 PLEKHA6 PLEKHA8 PLEKHB2
PLEKHF2 PLEKHG1 PLEKHG2 PLEKHG4 PLEKHG5 PLEKHH1 PLEKHH3 PLEKHJ1 PLEKHM1 PLEKHM3 PLEKHN1 PLEKHO1 PLGRKT PLIN2 PLIN3 PLK1 PLK3 PLK4 PLLP PLOD1 PLOD3 PLP2 PLPBP PLPP2 PLPP5
PLPPR2 PLS1 PLS3 PLSCR1 PLSCR3 PLSCR4 PLXDC1 PLXNA2 PLXNB1 PLXNB2 PLXNC1 PLXND1 PMAIP1 PMEL PMF1 PMM1 PMM2 PMP22 PMPCA PMS1 PMS2 PMVK PNCK PNKP PNN
PNO1 PNP PNPLA2 PNPLA3 PNPLA6 PNPLA7 PNPLA8 PNPT1 PNRC1 PNRC2 POC1A POC5 PODNL1 POFUT1 POFUT2 POGK POGLUT1 POGLUT2 POGZ POLB POLD2 POLD3 POLD4 POLDIP2 POLE
POLE2 POLE3 POLE4 POLG POLG2 POLH POLK POLL POLM POLR1A POLR1B POLR1D POLR1E POLR1H POLR2A POLR2B POLR2C POLR2D POLR2F POLR2G POLR2H POLR2I POLR2J POLR2J3 POLR2K
POLR2L POLR2M POLR3B POLR3C POLR3D POLR3F POLR3G POLR3H POLR3K POLRMT POM121C POMGNT2 POMK POMT1 POMT2 POMZP3 PON2 POP1 POP4 POP5 POP7 POR PORCN POT1 POU2AF3
POU2F1 POU2F2 POU6F1 PPA2 PPAN PPARA PPARD PPAT PPCS PPDPF PPEF1 PPFIA1 PPFIA3 PPFIBP1 PPFIBP2 PPHLN1 PPIA PPIB PPIC PPIF PPIG PPIH PPIL3 PPIL4 PPIL6
PPIP5K2 PPM1A PPM1B PPM1D PPM1G PPM1L PPM1M PPM1N PPME1 PPOX PPP1CA PPP1CB PPP1CC PPP1R10 PPP1R11 PPP1R12A PPP1R12C PPP1R13B PPP1R14B PPP1R15B PPP1R16A PPP1R18 PPP1R2 PPP1R21 PPP1R26
PPP1R35 PPP1R37 PPP1R3B PPP1R3D PPP1R3E PPP1R3F PPP1R7 PPP1R8 PPP1R9B PPP2CA PPP2R1A PPP2R1B PPP2R2A PPP2R2D PPP2R3B PPP2R3C PPP2R5B PPP2R5C PPP2R5D PPP2R5E PPP3CA PPP3CB PPP3R1 PPP4C PPP4R3A
PPP4R3B PPP4R4 PPP5C PPP5D1P PPP6C PPP6R1 PPP6R2 PPP6R3 PPT1 PPT2 PPTC7 PPWD1 PQBP1 PRADC1 PRC1 PRCP PRDM1 PRDM10 PRDM11 PRDM16 PRDM2 PRDM4 PRDM5 PRDM8 PRDX1
PRDX3 PRDX4 PRDX5 PRDX6 PREB PRELID1 PRELID2 PRELID3A PREP PREPL PRH1 PRICKLE3 PRIM1 PRIM2 PRIMPOL PRKAB1 PRKACA PRKAG1 PRKAG2 PRKAR1A PRKAR1B PRKAR2A PRKCD PRKCE PRKCG
PRKCQ PRKCSH PRKCZ PRKD2 PRKDC PRKRA PRKRIP1 PRKX PRMT1 PRMT2 PRMT2IP PRMT3 PRMT5 PRMT7 PRMT9 PROCA1 PROCR PROKR1 PRORP PROS1 PROSER1 PROSER2 PROSER3 PROX1 PRP4K
PRPF18 PRPF19 PRPF31 PRPF4 PRPF40A PRPF40B PRPF8 PRPS2 PRPSAP1 PRPSAP2 PRR11 PRR12 PRR13 PRR15 PRR19 PRR3 PRR34 PRR36 PRR4 PRR5L PRR7 PRRC1 PRRC2C PRRG2 PRRG4
PRRT1 PRRT2 PRRT4 PRSS16 PRSS22 PRSS23 PRSS27 PRSS3 PRXL2A PRXL2B PRXL2C PSCA PSD PSD3 PSEN1 PSEN2 PSENEN PSIP1 PSMA1 PSMA2 PSMA4 PSMA5 PSMA7 PSMB4 PSMB5
PSMB6 PSMB7 PSMB8 PSMB9 PSMC2 PSMC3 PSMC3IP PSMC4 PSMC5 PSMD11 PSMD13 PSMD14 PSMD2 PSMD3 PSMD5 PSMD6 PSMD7 PSMD8 PSMD9 PSME1 PSME2 PSME3 PSME3IP1 PSME4 PSMG1
PSMG2 PSMG3 PSMG4 PSORS1C1 PSPH PSRC1 PSTK PTBP1 PTBP3 PTCD2 PTCD3 PTCH1 PTCH2 PTDSS1 PTDSS2 PTEN PTGES2 PTGES3 PTGES3L PTGR3 PTGS2 PTK2 PTK2B PTK6 PTK7
PTMA PTMS PTOV1 PTP4A1 PTP4A2 PTP4A3 PTPA PTPDC1 PTPMT1 PTPN11 PTPN12 PTPN18 PTPN2 PTPN21 PTPN23 PTPN3 PTPN4 PTPN7 PTPN9 PTPRA PTPRE PTPRF PTPRG PTPRK PTPRN2
PTPRU PTRH1 PTRHD1 PTTG1IP PUF60 PUM1 PUM2 PUM3 PURA PURB PURG PUS1 PUS10 PUS7 PUS7L PUSL1 PVR PWWP2B PXK PXMP2 PXN PXT1 PXYLP1 PYCR1 PYCR2
PYCR3 PYGB PYGO2 PYM1 QARS1 QDPR QNG1 QPCTL QRICH1 QRSL1 QSER1 QSOX1 QTGAL QTMAN QTRT2 R3HCC1 R3HDM1 R3HDM2 R3HDM4 RAB10 RAB11B RAB11FIP2 RAB11FIP3 RAB11FIP5 RAB12
RAB13 RAB14 RAB15 RAB18 RAB1A RAB1B RAB20 RAB23 RAB24 RAB26 RAB27A RAB2A RAB2B RAB30 RAB33B RAB35 RAB38 RAB3D RAB3IL1 RAB3IP RAB40C RAB5B RAB5C RAB5IF RAB6A
RAB7A RAB8A RAB8B RABAC1 RABEP1 RABEP2 RABEPK RABGAP1 RABGAP1L RABGEF1 RABGGTA RABGGTB RABL2B RABL3 RABL6 RAC3 RACGAP1 RACK1 RAD1 RAD17 RAD18 RAD21 RAD23B RAD51 RAD51AP1
RAD51C RAD54B RAD54L RAD9A RAD9B RAE1 RAET1G RAF1 RAG1 RAG2 RAI1 RAI14 RALA RALB RALBP1 RALGAPA1 RALGAPA2 RALGAPB RALGDS RALGPS1 RALY RAMAC RAMP1 RAN RANBP1
RANBP10 RANBP17 RANBP2 RANBP3 RANBP9 RANGAP1 RANGRF RAP1B RAP1GAP RAP1GDS1 RAP2A RAP2B RAP2C RAPGEF2 RAPGEF3 RAPGEF5 RAPGEF6 RAPGEFL1 RAPH1 RARA RARG RARRES1 RARS1 RARS2 RASA1
RASAL2 RASD1 RASGEF1B RASGRP1 RASGRP2 RASGRP3 RASIP1 RASL11A RASSF1 RASSF4 RASSF5 RASSF7 RAVER1 RBBP4 RBBP5 RBBP6 RBBP7 RBBP8 RBCK1 RBFA RBFOX2 RBIS RBKS RBL1 RBL2
